# Lung_Ma08_708genes

Organism: Homo sapiens
Source: GeneSigDB
Tissue: Lung
Study organism: Human
Platform: affy_U133Plus2
Source paper: PMID 18440302, SuppTable21

SuppTable2. Up-regulated genes in the nm23-H1 siRNA-transfected cells

Genes (485):
ABCC4, AC007639.1, AC051642.1, AC068353.1, AC073130.1, AC093673.5, AC132872.1, ACOX2, ACSL4, ADAMTS18, ADI1, ADM, AFAP1L2, AFF3, AGO4, AHNAK, AJAP1, AK4, AK4P3, AKNAD1, AKT1S1, AL033532.1, AL136219.1, AL355344.1, ALCAM,
ALMS1, ALYREF, AMOTL1, ANGPT2, ANGPTL4, ANKH, ANKRD13C, ANKRD28, ANKRD37, ANO10, ANP32E, ANPEP, APLP2, ARFGEF3, ARG2, ARHGAP29, ARHGAP45, ARID1B, ARL14, ARL5A, ATF1, ATF2, ATP11C, ATP13A3, ATP1B1,
ATP2A2, ATP2B4, AUNIP, B3GNT5, BASP1, BCAR3, BCL10, BCL2A1, BHLHE41, BICD1, BIRC2, BIRC3, BLZF1, BNIP3, BRWD3, C18orf54, C1GALT1, CACNG8, CAMK2N1, CARD10, CARS2, CCDC68, CCNA1, CD44, CD59,
CDC42EP3, CDC73, CDCP1, CDK14, CDKN3, CEBPB, CHML, CHST11, CHST2, CLDN1, CLIC4, CLPP, CNOT3, COA1, COL27A1, CPM, CPNE2, CRAT, CREB5, CREM, CSGALNACT2, CSPG5, CTB-22K21.2, CXCL1, CXCL2,
CXCL3, DACT1, DAP3, DDX3X, DDX3Y, DHX40, DHX9, DKK1, DNER, DNMT1, DOCK5, DUSP1, DUSP5, DUSP6, ECE2, EGLN1, EGR1, EGR3, EIF4E2, EIF5B, ELK3, ELMOD1, ELOVL7, EMC9, EMP1,
EMP2, ENC1, EOMES, EPAS1, EPHB2, EPOP, EREG, ERRFI1, ETV4, ETV5, F2R, F2RL1, FAM135A, FAM162A, FAM216A, FAM241A, FAM3C, FAR1, FGF5, FHL2, FHOD1, FMNL2, FMNL3, FOSL2, FOXD1,
FOXF2, FRMD4A, FTSJ1, FXYD5, FZD8, GADD45A, GALNT16, GALNT6, GATA3, GATA6, GFPT2, GLIPR1, GLO1, GNB1, GNL3L, GOLGA4, GPAT3, GPR180, H2AC19, H2AC25, H2BC10, H2BC21, H2BC6, H2BC7, H2BC8,
HAS3, HBEGF, HERPUD2, HIPK1, HIPK3, HIVEP3, HK2, HMGA1, HMGA2, HMGN4, HMOX1, HNRNPD, HOMER1, HOPX, HOXB9, HPCAL1, HPS3, HRH1, HS3ST3A1, IAH1, IER3, IL10RB, IL6ST, ILF3, IPO11,
IQSEC1, IRS1, IRX3, ITPRID2, IVNS1ABP, JUN, KAT2B, KCNG1, KCNG3, KCNJ2, KCNQ5, KIAA1549L, KIF13B, KIF5C, KLF4, KLF6, KLF7, KLHL2, KPNA4, KRT15, KRT19, LACTB, LAMTOR3, LGALS3, LIF,
LINC02575, LMBR1, LOX, LRFN4, LRRC8C, LSM14A, LSM7, LY6K, LYRM7, MAP6D1, MARCHF4, MARCKSL1, MBP, MED28, METTL16, METTL22, MEX3A, MFSD2A, MICAL2, MIMS1, MIR155, MIR17HG, MIR21, MIR22HG, MLPH,
MMP1, MMP2, MOGS, MPRIP, MSRA, MSRB3, MSX1, MTAP, MTFP1, MTHFD2L, MYC, MYEOV, MYO10, NAMPT, NAMPTP1, NANP, NAV2, NAV3, NCEH1, NDUFA5, NDUFAF4, NEGR1, NEK7, NFRKB, NME7,
NOL4L, NR2F2, NSD2, NT5DC2, NT5E, NTSR1, NUDCD1, NUDT15, NUDT16L1, NUP214, NUP58, OSGIN2, OTUB2, OXR1, PALM2AKAP2, PANK3, PAQR3, PDCD2, PDK1, PDLIM2, PDP1, PGK1, PHC3, PHF1, PHLDA1,
PHLDA2, PIAS2, PIGW, PITPNC1, PLAU, PLAUR, PLEK2, PLXNA1, POFUT4, POGLUT2, POLD3, POLR1A, POLR3E, POM121, PPM1A, PPM1F, PPP1R14B, PRDM1, PRELID1, PRICKLE2, PRKD3, PRMT5, PRPF38B, PRR7, PSD3,
PTBP2, PTBP3, PTDSS2, PTGER4, PTHLH, PTP4A1, PTPN21, PTPRF, PTX3, PXK, PXYLP1, QRSL1, RAB15, RAB23, RAB3B, RAP2B, RB1, RBM15B, RBM24, RBM38, RBPMS2, RC3H2, RDX, RELL1, RGMB,
RGS17, RHPN2, RIPK4, RIT1, RND3, RNF128, RNF182, RNPS1, RP1-68D18.2, RP11-220I1.1, RP11-395P17.3, RPL27A, RTF1, RTN1, RUNX2, RUVBL2, RXYLT1, S100A10, S100A16, S1PR3, SAR1B, SAT1, SATB2, SCAF11, SCAMP1,
SEC24A, SEMA3C, SERPINB2, SERPINE2, SFRP1, SFT2D3, SGK1, SH2B3, SHISA5, SHOX2, SLC19A1, SLC20A1, SLC25A37, SLC2A1, SLC30A7, SLC4A7, SLC9A5, SLIT3, SMAD2, SMAGP, SNAI2, SNRNP27, SNX27, SOCS2, SOCS4,
SOCS5, SOWAHC, SOX9, SPAG4, SPATS2L, SPCS2, SPHK1, SPRY1, SPRY2, SPRY4, SRGN, SRPX, SS18, SSH3, STARD4, STC1, STEAP3, STK17A, SUCLG1, SUMO3, SUN1, SURF4, SYS1, TACC2, TANK,
TBC1D8, TCAIM, TCFL5, TFAP2C, TFPI2, TFRC, TGFB2, TGFBR1, TGFBR2, TGM2, THG1L, TIMM17B, TLE2, TM4SF1, TMCC3, TMEM158, TMEM200A, TMEM50B, TMEM51, TMEM64, TNC, TNFRSF10D, TNRC6A, TNRC6C, TOB1,
TOP1MT, TOX2, TPI1, TPM1, TRIB1, TRIM9, TRMT6, TSC22D1, TSHZ3, TTC7B, UBASH3B, UBE2G2, UGP2, UHMK1, USP15, USP31, USP38, VAT1L, VEPH1, VIM, VMP1, WDR45, WNT5B, XDH, XPR1,
YES1, YWHAH, ZFAND6, ZHX3, ZNF239, ZNF286A, ZNF365, ZNF702P, ZNF800, ZYX
